Disease: mitochondrial complex IV deficiency nuclear type 8
Species: Rattus norvegicus
Database: Alliance of Genome Resources disease annotations
Description: A COX deficiency, benign infantile mitochondrial myopathy characterized by normal early development followed by the onset of slowly progressive decline in neurologic function in the first decade of life resulting in gait difficulties, spasticity, dysarthria, hypotonia, and variable intellectual disability that has material basis in homozygous mutation in the TACO1 gene on chromosome 17q23.3.
Identifier: DOID:0070495
Synonyms: MC4DN8; TACO1-related condition
Parent terms: is a autosomal recessive disease; is a COX deficiency, benign infantile mitochondrial myopathy
Evidence codes: IEA electronic annotation

Associated genes (1):
- Taco1 (translational activator of cytochrome c oxidase I): implicated via orthology, IEA based on TACO1 (Hsa)
